Set: MST1R
Species: Homo sapiens
Database: Harmonizome dataset KEA Substrates of Kinases
Description: macrophage stimulating 1 receptor. This gene encodes a cell surface receptor for macrophage-stimulating protein (MSP) with tyrosine kinase activity. The mature form of this protein is a heterodimer of disulfide-linked alpha and beta subunits, generated by proteolytic cleavage of a single-chain precursor. The beta subunit undergoes tyrosine phosphorylation upon stimulation by MSP. This protein is expressed on the ciliated epithelia of the mucociliary transport apparatus of the lung, and together with MSP, thought to be involved in host defense. Alternatively spliced transcript variants encoding different isoforms with different structural and biochemical properties have been described (PMID:8816464). [provided by RefSeq, Oct 2011] (NCBI Entrez Gene Database, 4486)
Link: http://www.ncbi.nlm.nih.gov/gene/4486
Set type: kinase
Association: substrate-kinase associations from low-throughput or high-throughput phosphoproteomics data
Measurement: association by data aggregation

Genes (2):
- MST1R (macrophage stimulating 1 receptor)
- MET (MET proto-oncogene, receptor tyrosine kinase)
